Organism: Caenorhabditis elegans
Source: WormEnrichr library Coexpression Predicted GO Biological Process 2018
Set type: genes predicted for the term from their co-expression with genes already linked to it

Genes (200):
unc-6, fmi-1, sor-1, ceh-48, ebax-1, mab-20, asd-2, shn-1, set-16, sym-2, ptp-3, ajm-1, jmjd-3.1, sox-2, tbx-2, coh-1, sup-26, nid-1, dpy-22, ttx-1, grh-1, cbp-1, zoo-1, sup-37, cdh-3,
exc-4, tln-1, dlg-1, hbl-1, dpy-2, ced-11, R09E10.5, vav-1, apb-1, atf-2, cnt-2, rgl-1, rpm-1, myrf-2, lrk-1, daf-19, mig-10, pros-1, sdn-1, lin-59, eya-1, col-76, rrc-1, afd-1, aat-3,
egl-30, aqp-2, vab-10, acy-3, jac-1, kpc-1, sdpn-1, Y67D8C.9, hlb-1, lrch-1, syd-1, blmp-1, lrp-2, sqt-3, tag-196, lin-17, pha-4, mec-8, jph-1, exc-7, unc-129, magi-1, rhgf-2, sma-9, C14B9.2,
zfh-2, B0198.3, col-121, mig-15, cst-1, nab-1, smp-1, ten-1, unc-53, hmr-1, unc-112, egl-44, dpy-10, unc-115, ddr-1, dpy-17, sup-12, syg-1, snf-1, chd-3, mig-13, dsh-1, nhr-25, nsy-1, che-3,
frm-2, ina-1, apl-1, dpy-27, elks-1, F14B4.1, pry-1, let-4, plx-2, ftt-2, gap-2, syg-2, dys-1, tlp-1, hmp-1, gei-4, dgn-1, unc-83, casc-3, klc-2, dre-1, kin-20, atgp-1, kal-1, egl-19,
zfp-1, zag-1, pdi-2, cwn-2, cam-1, let-268, twk-11, frm-3, sax-3, clec-78, madd-2, cfz-2, spc-1, deb-1, dpy-7, nsy-4, egl-27, ptrn-1, grdn-1, mig-6, dep-1, unc-73, efn-2, cdh-4, pmk-3,
let-526, col-99, efn-4, dpy-23, hsp-3, vab-3, uig-1, lam-1, epi-1, unc-44, unc-33, gid-2, egl-46, syd-2, pat-4, apa-2, unc-70, T04B8.5, peb-1, hst-3.2, aex-3, tol-1, gldi-7, lit-1, bicd-1,
rho-1, cwn-1, ceh-6, vab-1, toca-1, R03E9.2, F43B10.1, F47G4.4, sma-1, lam-2, C17H11.6, ldb-1, cfi-1, lgl-1, alg-1, tsp-14, ceh-20, pat-2, pptr-1, pkn-1, crb-1, vab-23, unc-84, unc-5, slo-1

Gene set: ameboidal-type cell migration (GO:0001667)
